# core binding factor acute myeloid leukemia

Organism: Homo sapiens
Source: DISEASES (Jensen lab), knowledge channel; confidence from 1 to 5

An acute myeloid leukemia that is characterized by the presence of t(8;21)(q22;q22) or inv(16)(p13q22)/t(16;16)(p13;q22). These cytogenetic abnormalities result in disruption of the transcription factor CBF, which is a regulator of normal hematopoiesis.

Genes annotated directly: confidence 5, MedlinePlus (10):
RUNX1, AARS1, FLT3, RUNX1T1, KIT, KRAS, NRAS, ABCA3, MYH11, CBFB

Identifier: DOID:0080796
Parent terms: is a acute myeloid leukemia
